Organism: Homo sapiens
Source: Harmonizome dataset HuBMAP ASCT+B Annotations
Set type: cell type
Association: gene-cell type associations from curated genetic association studies
Measurement: association by various assays and literature curation

Genes (10):
- NTRK3 (neurotrophic receptor tyrosine kinase 3)
- DES (desmin)
- HEY2 (hes related family bHLH transcription factor with YRPW motif 2)
- COL1A2 (collagen type I alpha 2 chain)
- DCN (decorin)
- MYH11 (myosin heavy chain 11)
- ACTA2 (actin alpha 2, smooth muscle)
- NOTCH3 (notch receptor 3)
- MFAP4 (microfibril associated protein 4)
- ITGA7 (integrin subunit alpha 7)

Gene set: Bronchial artery_CT1_blood vessel smooth muscle cell
Link: http://purl.obolibrary.org/obo/CL_0019018
